Organism: Saccharomyces cerevisiae S288C
Source: Gene Ontology annotations
Aspect: biological process
Evidence codes: ISS sequence or structural similarity

Genes annotated directly (2):
- GRS2 (putative glycine--tRNA ligase): involved in, ISS
- GRS1 (glycine--tRNA ligase): involved in, ISS

GO term: diadenosine tetraphosphate biosynthetic process
The chemical reactions and pathways resulting in the formation of diadenosine tetraphosphate, a derivative of the nucleoside adenosine with four phosphate groups attached.
Identifier: GO:0015966
Synonyms: diadenosine tetraphosphate anabolism; diadenosine tetraphosphate biosynthesis; diadenosine tetraphosphate formation; diadenosine tetraphosphate synthesis
Parent terms: is a diadenosine polyphosphate biosynthetic process
